# Salbutamol sulfate

Organism: Homo sapiens
Source: DSigDB
Evidence: text mining of abstracts

Genes named with it (26):
- IL13 (interleukin 13): PMID 24649828, 20837847, 20100023, 20936994, 20470412, 22006677
- FEV (FEV transcription factor, ETS family member): PMID 20148372, 21881540, 21813741, 22945780, 20936994, 20970517
- RNASE3 (ribonuclease A family member 3): PMID 20100023, 22747180, 22747180, 24717791, 22989372, 20973803
- LCN1 (lipocalin 1): PMID 21740676, 22526864, 24662761, 21159499, 20074739
- TNF (tumor necrosis factor): PMID 23394510, 20388727, 20388727, 20519841, 23049757, 20523061
- IL6 (interleukin 6): PMID 23348843, 21196402, 20388727, 20388727, 20519841, 23268452
- SERPINA6 (serpin family A member 6): PMID 24263050, 24565301, 23820459, 24113476, 22009997, 24762462
- ACHE (acetylcholinesterase (Yt blood group)): PMID 21952943, 22759693, 21721016, 24425145, 22145985, 23886498
- MAFD2 (major affective disorder 2): PMID 20932900, 23129547, 24571395, 23265285, 22400716, 24138688
- ARCN1 (archain 1 coat protein complex I subunit delta): PMID 22424178, 22348309, 21482091, 21276320, 22085439, 20601207
- NELFCD (negative elongation factor complex member C/D): PMID 23384679, 21434340, 20652827, 20523061, 21683614
- EPHB2 (EPH receptor B2): PMID 22241475, 22924744, 22122228, 23799067, 22796645
- TNFRSF1A (TNF receptor superfamily member 1A): PMID 20232119, 23070603, 20363301, 22001519, 20354768, 21540087
- REEP5 (receptor accessory protein 5): PMID 23918220, 21683128, 20363301, 22476943, 23892154, 22197772
- ABCA1 (ATP binding cassette subfamily A member 1): PMID 21320165, 22261351, 20652827, 20652827, 22318967, 20672293
- DOK7 (docking protein 7): PMID 22884442, 23278577, 23219351, 25087557, 23790237, 24425145
- DDR2 (discoidin domain receptor tyrosine kinase 2): PMID 23810957, 23766543, 20496301, 21396479, 20652555
- CHRND (cholinergic receptor nicotinic delta subunit): PMID 23281026, 21721016, 23797154, 23452772, 23452772
- SGCD (sarcoglycan delta): PMID 24638620, 24638337, 24638691, 24638689, 24638699, 24638520
- PDE4A (phosphodiesterase 4A): PMID 23810957, 23766543, 21611147, 23193110, 20621091, 21565204
- SPRR2A (small proline rich protein 2A): PMID 24574331, 22004676, 21349928, 20923385, 21134858
- OPTN (optineurin): PMID 23954527, 20228825, 22989372, 21646801, 24922785, 24922785
- DSC2 (desmocollin 2): PMID 22100976, 22491165, 20211717, 20537870, 22477070, 23997919
- INS (insulin): PMID 22486960, 22621690, 22592703, 24263050, 24565301, 20631491
- BFAR (bifunctional apoptosis regulator): PMID 21703359, 21881540, 20546196, 20335826, 21801278, 21038778
- DNAI1 (dynein axonemal intermediate chain 1): PMID 20970517, 22840252, 21038778, 21437038, 23409722
